# SEC14L5

Organism: Homo sapiens
Source: miEAA, NPInter mature

microRNAs (6):
hsa-miR-138-2-3p, hsa-miR-149-3p, hsa-miR-155-3p, hsa-miR-3147, hsa-miR-570-3p, hsa-miR-664a-3p
